Gene list: MP:0008023 abnormal styloid process morphology
Species: Mus musculus
Database: Enrichr library MGI Mammalian Phenotype 2017
Set type: genes associated with a phenotype

Genes (9):
- Dlx5 (distal-less homeobox 5)
- Ece1 (endothelin converting enzyme 1)
- Fgfr1 (fibroblast growth factor receptor 1)
- Gbx2 (gastrulation brain homeobox 2)
- Hoxa2 (homeobox A2)
- Nog (noggin)
- Pbx1 (pre B cell leukemia homeobox 1)
- Pou3f3 (POU domain, class 3, transcription factor 3)
- Six1 (sine oculis-related homeobox 1)
